Organism: Homo sapiens
Source: Enrichr library Achilles fitness
Set type: genes whose shRNA knockdown changes the fitness of a cancer cell line more than in other lines
Resource: http://www.broadinstitute.org/achilles

Fitness increased (99):
MOB3A, VHLL, CAPN12, PTBP3, GPR142, SLC71A2, PSIP1, IL16, MED28, OTUB2, PNPT1, GLP1R, LAMA3, KLK1, IKZF4, PIK3R1, PKD2L2, TASP1, PIP4K2C, PLA2G6, IDH1, RASGRP2, DGCR2, SLC25A23, EMX1,
TRAIP, CETP, EXOC2, SLC25A27, MS4A6E, HPD, PCDHB9, CYP11B2, PRSS35, PDGFRA, OGDH, IL1B, DUXA, CASP2, WFDC11, SOX10, ALDH8A1, ADAMTS18, ITGA2B, RNF130, FBN2, UGT2B4, SLC51B, ITGA6, FOXA3,
RASSF2, MED1, PARP12, CCL24, APAF1, RACGAP1, MTNR1B, PFAS, ADGRD2, POLR3G, RPP25, COX8A, TSC22D4, SMARCA5, BLOC1S5-TXNDC5, FGD5, PGF, BBX, ERCC1, IL3RA, EFNA3, PIR, TXNDC5, NDUFB9, NID1,
TMPRSS13, FOXK1, SRSF2, IL26, ICAM4, ERF, ADGRL2, RGS4, ZNF329, RBP2, NELL1, SSB, COL5A2, DRAP1, CDH20, ZNF449, MT3, NSRP1, CSE1L, PLAG1, UGT2B28, TLE3, SLITRK4, MTM1

Fitness decreased (93):
ACADL, ACR, ACTB, AGTRAP, AKAP10, APLP1, APOBEC3H, ARF4, ASNS, BCAS2, BCLAF1, CCL26, CCNL1, CDH3, CLK3, CPN1, CSF1, CTNNB1, CYB561, CYP2W1, CYSLTR1, DBH, DEFB1, DNASE1L2, DRG2,
EIF4A1, ELL, FOXB1, FZD8, GADD45G, GRINA, H2AB1, H2AB3, HAUS1, HPGDS, IKZF5, JUNB, JUP, KRTAP23-1, LOC442028, LOC731605, LRP11, LRPPRC, LRRC2, MKX, MYCBP2, MYH9, NDUFB2, OGT, OTUD7B,
P2RX7, PCDH15, PDE6A, PGP, PIGX, PMPCB, PNP, POLR2A, PRPF38B, PSMB6, PSMD8, PTPN11, RAB40B, RAC1, RAP1B, RAPGEF1, RASGEF1C, RICTOR, RIT1, S100A7A, SF3A3, SGPL1, SLC25A15, SLC30A8, SLC35B4,
SLC5A11, SMARCA4, SPARC, SPATA8, SRP9, ST13P4, ST8SIA6, STK32A, TEX30, THOC6, TOX2, TP53RK, TRPM6, TSHZ3, URI1, VEZF1, VPS28, XYLT2

Gene list: C2BBE1-large intestine
